microtubule plus-end binding
Caenorhabditis elegans, Gene Ontology annotations

Binding to the plus end of a microtubule.

Identifier: GO:0051010
Parent terms: is a microtubule binding
Aspect: molecular function
Evidence codes: IBA biological aspect of ancestor; IEA electronic annotation

Genes annotated directly (6):
- ebp-1 (microtubule End Binding Protein): enables, IBA
- ebp-2 (Calponin homology domain-containing protein): enables, IBA
- ebp-3 (EB1 C-terminal domain-containing protein): enables, IBA
- F54A3.2 (TOG domain-containing protein): enables, IEA
- T08D2.8 (TOG domain-containing protein): enables, IEA
- zyg-9 (Zygote defective protein 9): enables, IEA
